# ACTH

Organism: Mus musculus
Source: miEAA, SM2miR mature

microRNAs (4):
- mmu-miR-433-3p
- mmu-miR-142a-3p
- mmu-miR-101a-3p
- mmu-miR-96-5p
